Organism: Homo sapiens
Source: Enrichr library GWAS Catalog 2025
Set type: genes mapped to variants associated with a trait
Resource: https://www.ebi.ac.uk/gwas

Genes (349):
ABCA1 ABCA6 ABO ABRA ADAM12 ADAMTS17 ADAMTS18 ADAMTS2 ADAMTS20 ADAMTS6 ADAMTS8 ADGRB2 AFAP1 AFF3 AGBL2 AHRR AKAP13 ALCAM ALDH3A1 ANAPC1 ANGPT1 ANGPT2 ANGPTL2 ANGPTL7 ANKH
ANKRD1 ANPEP ANTXR1 ARHGAP12 ARHGAP20 ARHGEF12 ARID5B ATF6B ATP13A2 ATXN2 AURKAIP1 BABAM2 BAMBI BANP BBS9 BCAS3 BICC1 BRD3 BTBD3 CADM2 CAMTA2 CAPZA1 CAV1 CAV2 CCDC68
CDC25C CDH11 CDO1 CENPW CFAP95 CIMAP1C CLIC5 COL24A1 COL26A1 COL4A1 COL4A3 COL5A1 COL6A1 COL6A2 COL6A3 COL8A2 COLEC11 CPXM1 CRK CSPG4 CSTPP1 CTTNBP2 CWC25 CYP26A1 DAAM2
DCC DCN DGKB DGKG DLC1 DLL1 DNALI1 DPF3 DRAM2 DSEL EFEMP1 ELMO3 EMCN EMID1 ETS1 ETS2 ETV1 EXOC2 EXOC6 EXOSC10 F2 FAM186A FAM241A FANCA FBN1
FBN2 FBXL17 FBXO32 FER FERMT2 FEZ2 FKBP9 FKBPL FMNL2 FNDC3B FOLH1 FOXA1 FOXC1 FOXF2 FOXO1 FOXP1 FST FYN GAB2 GAS7 GBE1 GJB3 GLCCI1 GLIS3 GLT8D2
GMDS GNB1L GPR158 GRTP1 GTF2B H1-0 HACE1 HDLBP HERC2 HGF HHEX HIVEP3 HLA-DQA1 HS3ST1 IBTK ICA1 IFT54 IGF1 IL34 INCA1 ISCU ISOC1 JCAD KALRN KANK2
KAZALD1 KBTBD8 KCNMA1 KIF11 KLF5 KREMEN1 LIN28B LMO7 LMX1B LOX LPP LRIF1 LRIG1 LRP4 LSM4 LSM8 LTBP1 LTBP2 LUM MAMDC2 MAPK8IP3 MCPH1 ME3 MECOM MEIS1
MEIS2 METTL15 MFF MFRP MGMT MIPOL1 MLPH MOCS2 MROH9 MVB12B MXRA8 MYBPC3 MYOF NDUFAF6 NEDD4 NEURL1 NPAS2 NPAS3 NPC2 NPLOC4 NR1H3 NSF NUDT7 NUP160 OBP2B
ODF2L OR4A15 OR4A16 OR4A47 OR4A5 OR4C13 OR4C15 OR4C46 OR4C5 OR4P4 OR4S2 OR5AP2 OR5AR1 OR5J2 OR5T2 OR8H3 OR9G9 OTOP2 OXA1L OXR1 P4HA2 PARD3B PCBP3 PCSK5 PDE7B
PITX2 PKHD1 PKIA PKN2 PLEKHA7 PNPT1 POU2AF2 POU6F2 PPP2R3A PRKAG2 PRRT1 PRRX1 PRSS23 PRTFDC1 PRTG PRXL2A PSMC3 PTCD2 PTCH2 PTPN1 PTPRJ PTPRR RALB RALGPS1 RANBP3L
RAPSN RARB RBFOX1 RELN RFPL4B RORA RPA3 RPLP2 RSPO1 RUNX2 RXRA SCAMP1 SCFD2 SEC14L1 SEL1L SEMA3C SEMA3F SEPTIN9 SH2B3 SH3PXD2A SIX3 SLC1A3 SLC25A22 SLC30A8 SLC44A1
SLC7A7 SMAD3 SMG6 SOS2 SOX11 SPC24 SPI1 SPRED2 SPTBN1 SPTSSA ST3GAL1 ST7 ST7L STAG1 STOX2 SUPT3H SYN3 SYNJ2 SYT13 TANGO2 TBC1D8 TCF4 TCF7L2 TENT5A TES
TFAP2B TFEC TGFB2 THADA THBS4 THSD7A TLCD5 TLL1 TMCO1 TMEM119 TMEM181 TMEM26 TNS1 TNXB TP53INP1 TRAF3IP2 TRAM2 TRAPPC3 TRDN TRIM48 TRIM49 TRIM49B TRIM77 TRIOBP TRMT61B
TSC22D2 TSPAN10 TSPAN18 TXNRD2 TYR UBE2L3 UBIAD1 UMAD1 VEGFC VKORC1L1 VPS13C WAC WBP4 WDR5 WNT3 WNT9B ZNF140 ZNF280D ZNF366 ZNF469 ZNF474 ZNF516 ZNF652 ZNF891

Set: INTRAOCULAR PRESSURE
